microRNA set: early endosome membrane (GO:0031901)
Species: Rattus norvegicus
Database: miEAA, GO Annotations indirect mature

microRNAs (2):
- rno-miR-124-3p
- rno-miR-93-5p
